# rno-miR-128-2-5p

Organism: Rattus norvegicus
Source: miRDB v6.0
Method: targets predicted by MirTarget, scored from 50 to 100; a score above 80 is most likely real

Predicted targets, score 80 to 90 (8):
Chmp7, Csk, Iqsec2, Naa11, Rab6b, Sirpa, Slc39a1, Tgfb3
